GO term: lysosomal proton-transporting V-type ATPase complex
Species: Canis lupus familiaris
Database: Gene Ontology annotations
Description: A proton-transporting two-sector ATPase complex found in the lysosomal membrane, where it acts as a proton pump to mediate acidification of the lysosomal lumen.
Identifier: GO:0046611
Synonyms: lysosomal hydrogen-translocating V-type ATPase complex
Parent terms: is a vacuolar proton-transporting V-type ATPase complex; part of lysosomal membrane
Aspect: cellular component
Evidence codes: IEA electronic annotation

Genes annotated directly: part of, IEA (5):
ATP6V1A, ATP6V1D, ATP6V0C, ATP6AP1, ATP6V0D1
